5-HT receptor (5HTR)
Therapeutic Target Database, successful target

Synonyms: 5-Hydroxytryptamine receptor
Class: GPCR rhodopsin

Drugs by highest clinical status
Approved: Tandospirone (modulator); Pizotyline (modulator); Nafronyl (modulator); Paliperidone (antagonist); Ramosetron (modulator); Metergolin (modulator)
Phase 3: Fenfluramine (antagonist); ITI-007 (antagonist)
Phase 2: EPX-200 (modulator); EPX-300 (modulator); Lu-AA34893 (modulator); SEP--4199; MIN-117 (antagonist)
Phase 1: BF-1 (modulator); EPX-100 (modulator); DSP-6745 (antagonist)
Discontinued in Phase 3: Ritanserin (antagonist)
Terminated: RGH-2721 (modulator); REV-598 (inhibitor)
Investigative: SB 203106 (antagonist); MCI (antagonist); EpiCept (antagonist)
